Adiponectin in Insulin Resistance Prevention
Homo sapiens, Enrichr library Elsevier Pathway Collection

Set type: genes taking part in a curated pathway
Resource: http://www.transgene.ru/disease-pathways/

Genes (24):
- ACACB (acetyl-CoA carboxylase beta)
- ACOX1 (acyl-CoA oxidase 1)
- ADIPOQ (adiponectin, C1Q and collagen domain containing)
- ADIPOR1 (adiponectin receptor 1)
- ADIPOR2 (adiponectin receptor 2)
- AKT1 (AKT serine/threonine kinase 1)
- APPL1 (adaptor protein, phosphotyrosine interacting with PH domain and leucine zipper 1)
- CAMKK2 (calcium/calmodulin dependent protein kinase kinase 2)
- CPT1B (carnitine palmitoyltransferase 1B)
- G6PC1 (glucose-6-phosphatase catalytic subunit 1)
- LPL (lipoprotein lipase)
- MAP2K3 (mitogen-activated protein kinase kinase 3)
- MAP3K7 (mitogen-activated protein kinase kinase kinase 7)
- MAPK14 (mitogen-activated protein kinase 14)
- NOS3 (nitric oxide synthase 3)
- PCK1 (phosphoenolpyruvate carboxykinase 1)
- PCK2 (phosphoenolpyruvate carboxykinase 2, mitochondrial)
- PPARA (peroxisome proliferator activated receptor alpha)
- PPARGC1A (PPARG coactivator 1 alpha)
- RXRA (retinoid X receptor alpha)
- SLC2A4 (solute carrier family 2 member 4)
- SREBF1 (sterol regulatory element binding transcription factor 1)
- STK11 (serine/threonine kinase 11)
- UCP2 (uncoupling protein 2)
